Organism: Homo sapiens
Source: miEAA, miRPathDB GO Biological process mature

microRNAs (43):
hsa-miR-101-3p hsa-miR-106a-5p hsa-miR-106b-5p hsa-miR-125a-5p hsa-miR-125b-1-3p hsa-miR-125b-5p hsa-miR-130a-3p hsa-miR-130b-3p hsa-miR-138-5p hsa-miR-139-5p hsa-miR-143-3p hsa-miR-144-3p hsa-miR-145-5p hsa-miR-146a-5p hsa-miR-148a-3p hsa-miR-152-3p hsa-miR-155-5p hsa-miR-17-5p hsa-miR-185-5p hsa-miR-18a-5p hsa-miR-199a-5p hsa-miR-19a-3p hsa-miR-200a-3p hsa-miR-205-5p hsa-miR-206
hsa-miR-20a-5p hsa-miR-20b-5p hsa-miR-21-5p hsa-miR-22-3p hsa-miR-27a-3p hsa-miR-29b-1-5p hsa-miR-29b-3p hsa-miR-34a-5p hsa-miR-378b hsa-miR-422a hsa-miR-4799-5p hsa-miR-5003-5p hsa-miR-519d-3p hsa-miR-543 hsa-miR-574-3p hsa-miR-624-3p hsa-miR-9-5p hsa-miR-93-5p

microRNA set: pri-miRNA transcription by RNA polymerase II
